Organism: Xenopus laevis
Source: Alliance of Genome Resources disease annotations
Evidence codes: IEA electronic annotation

Associated genes (2):
- ufc1.L (ubiquitin-fold modifier conjugating enzyme 1 L homeolog): implicated via orthology, IEA based on UFC1 (Hsa)
- ufc1.S (ubiquitin-fold modifier conjugating enzyme 1 S homeolog): implicated via orthology, IEA based on UFC1 (Hsa)

Disease: neurodevelopmental disorder with spasticity and poor growth
An autosomal recessive intellectual developmental disorder characterized by axial hypotonia, delayed psychomotor development, poor feeding, and failure to thrive with onset in early infancy that has material basis in homozygous mutation in the UFC1 gene on chromosome 1q23.
Identifier: DOID:0070421
Synonyms: NEDSG; UFC1-RELATED CONDITION
Parent terms: is a autosomal recessive intellectual developmental disorder; is a Growth Disorders; is a Muscle Spasticity
